Organism: Homo sapiens
Source: Harmonizome dataset HMDB Metabolites of Enzymes
Set type: metabolite
Association: protein-metabolite associations by manual literature curation
Measurement: association by literature curation

Genes (34):
PNLIP, CEL, APOC3, LIPC, CETP, CPT1A, PNPLA4, CD36, PNLIPRP1, DGAT1, APOE, LIPA, LIPG, MOGAT2, LIPF, DGAT2, LIPE, APOB, CPT1B, P4HB, CPT2, LPL, APOA1, PLB1, PNPLA3,
MOGAT3, APOA5, APOA4, MGLL, CES1, PNLIPRP2, MTTP, MOGAT1, SLC27A1

Set: TG(24:1(15Z)/22:0/18:2(9Z,12Z))
Link: http://www.hmdb.ca/metabolites/HMDB51998
